WP_NOVEL_JUN_DMP1_PATHWAY
Mus musculus, MSigDB 2026.2.Mm, WikiPathways

Novel Jun Dmp1 pathway

Exact source: WP3654

Members (26):
- Araf (Araf proto-oncogene, serine/threonine kinase)
- Arf1 (ARF GTPase 1)
- Braf (B-Raf proto-oncogene, serine/threonine kinase)
- Ccnd1 (cyclin D1)
- Cdk4 (cyclin dependent kinase 4)
- Cdkn2a (cyclin dependent kinase inhibitor 2A)
- Dmp1 (dentin matrix protein 1)
- E2f1 (E2F transcription factor 1)
- Ets1 (Ets proto-oncogene 1, transcription factor)
- Ets2 (Ets proto-oncogene 2, transcription factor)
- Fos (Fos proto-oncogene, AP-1 transcription factor subunit)
- Hras (Hras proto-oncogene, GTPase)
- Jun (Jun proto-oncogene, AP-1 transcription factor subunit)
- Junb (jun B proto-oncogene, AP-1 transcription factor subunit)
- Kras (Kras proto-oncogene, GTPase)
- Map2k1 (mitogen-activated protein kinase kinase 1)
- Map2k2 (mitogen-activated protein kinase kinase 2)
- Mapk1 (mitogen-activated protein kinase 1)
- Mapk3 (mitogen-activated protein kinase 3)
- Mdm2 (MDM2 proto-oncogene)
- Myc (Myc proto-oncogene, bHLH transcription factor)
- Nras (Nras proto-oncogene, GTPase)
- Raf1 (Raf1 proto-oncogene, serine/threonine kinase)
- Rb1 (RB transcriptional corepressor 1)
- Rras (RAS oncogene related)
- Trp53 (transformation related protein 53)
